# Leukonychia totalis

Organism: Homo sapiens
Source: Orphanet rare diseases and associated genes

Leukonychia totalis is a rare nail anomaly disorder characterized by complete white discoloration of the nails. Patients typically present white, chalky nails as an isolated finding, although other cutaneous or systemic manifestations could also be present.

Associated genes (1):
- PLCD1 (phospholipase C delta 1): disease-causing germline mutation(s), PMID:21665001

Identifier: ORPHA:2387
Parent terms: is a Isolated nail anomaly
